Organism: Homo sapiens
Source: ChEA3 tissue library, heart
Content: genes co-expressed with the factor in samples of this tissue

Co-expressed genes (300):
PLEKHA8, HMG20A, ROBO1, CHML, METTL16, METTL3, AP1G2, YTHDF2, TRMT5, IGF2BP3, ANAPC4, PPP2R1B, MON2, MAPRE1, IQCB1, RPAP1, ZBTB11, HIRA, SPATS2, AARS2, C3orf38, HOXB4, KCNV1, TRIM2, VRK1,
ZDHHC2, MUC16, CENPL, SETD1B, GABRA2, C1RL, ZNF385D, RP11-894J14.5, MTFR2, GCNT4, GALNT6, LARP4, KAT8, RP11-321N4.5, GRAP2, SMARCA5, HNRNPA3P7, RP11-1109M24.13, EEF1DP4, UBXN4, PDE8B, PAK6, SPINDOC, PHF3, DAND5,
PLA2G6, IFNGR2, CPNE1, DEF8, NFATC4, UBA2, ANKS6, PDCD6IP, CES3, EIF2S3, MOB3A, PELP1, TCF25, ZNF672, CHFR, PRPF31, SRSF11, AFF4, SLC30A4, HNRNPU, ARL1, DNAJC5, SHE, CCT6A, DESI1,
EVI5, MARK3, CUL3, ATXN2L, TSG101, KDM5B, YPEL5, NSD3, RBBP7, CLOCK, ZBTB37, CAPN1, ADGRE5, KPNB1, ZMYM4, DHX33, UQCC1, CCDC14, ARIH1, MAP3K11, PARP1, ARHGAP35, DYM, TP53BP1, ZFP62,
SF3B1, ZSCAN12, TARBP1, TIA1, RC3H2, DHX57, IPO9, CKAP5, DOCK5, ZNF334, ZNF84, ZMYM2, INTS3, DDX17, ZNF286A, TCF12, SIPA1, MBTD1, CHD8, ANPEP, YEATS2, NCBP3, PRR14L, USP6NL, TTC28,
SETDB1, CHRNA7, WDR19, ZNF737, ARHGAP32, LRP6, POLA1, DICER1, E2F5, PHF6, ZNF606, DDX3X, ATF7IP, ZBTB34, ZKSCAN8, PRKCSH, E2F4, ERCC6L2, PRRC2B, TMX3, DDHD1, TCF20, FREM1, MAVS, CHD6,
XRCC5, UNC5C, STXBP4, ICE1, ZNF749, ZNF33A, ZNF614, FUBP1, TTC17, DMTF1, NONO, TTC3, SETD2, EML4, TNKS2, WDR27, POGK, TPR, RALY, FAM227A, KDM1A, DMXL2, IREB2, ROBO2, VCAN,
ZNF519, MSH6, CCDC88A, SMARCAD1, RBBP4, CCNT2, CPSF6, SRSF8, ZNF776, CACHD1, TNKS, RIMKLB, DCC, HNRNPH1, SFPQ, ZNF594, CRACD, ACACA, CASK, EDRF1, LDLR, SPAG17, GPATCH2L, RFX3, CTPS2,
STRBP, KLF13, SPIN1, MSH2, U2SURP, TTF2, ZNF549, REST, ZNF28, PTPRK, ZNF445, ATXN7L3B, ZNF43, USP9X, NPIPA1, MAGI2, MATR3, ZIK1, DHX9, HNRNPR, ZNF33B, TUT4, ZNF551, ARID2, WASH5P,
AMER1, ZNF318, PRKDC, OFD1, FZD3, TOPBP1, CAPRIN1, NUCKS1, RP5-862P8.2, SMAD9, UBXN7, WDR35, S100PBP, DTNB, ZNF623, DCAF7, ICE2, RBM26, ZNF663P, ZSCAN29, FRAS1, ZFYVE9, PBX1, TENM3, MOV10,
ZNF616, YAP1, GALC, SLC35E2B, ZNF146, MED28, SIN3A, ZNF207, PANK3, ZNF618, PIK3C3, UNC5D, PURG, SMAD2, KIAA1958, LRRC37A4P, MIB1, MAGT1, TMPO, ZNF587, NFYA, ZBTB5, ZNF37BP, FAT3, CTNND1,
L3MBTL1, TOP2A, TTI1, MTMR4, ZNF480, DNMT3A, MAGI3, LPIN2, APAF1, SUPT20H, ABI2, ASXL3, SCN11A, MLLT10, ZNF300, PLPPR1, CPSF3, BRD8, XRCC2, RBFOX2, NCBP1, GEN1, BTAF1, ADGRL2, OTUD3

Transcription factor: GTF2I (general transcription factor IIi)
